# MSaaapp

Organism: Caenorhabditis elegans
Source: WormBase anatomy annotations

embryonic cell

Genes expressed here (4):
- egl-18 (Putative transcription factor egl-18): WBPaper00004833
- elt-6 (Transcription factor elt-6): WBPaper00040986; WBPaper00004833
- hlh-2 (Helix-loop-helix protein hlh-2): WBPaper00002826
- pha-4 (Defective pharyngeal development protein 4): WBPaper00040986; WBPaper00031983

Genes expressed here: WBPaper00040986 (22):
ceh-21, egl-27, cep-1, dpl-1, ceh-41, zip-8, C50F7.5, lin-26, sup-37, myrf-2, sdz-28, glp-1, dhhc-10, pal-1, cdc-5L, R144.3, madf-10, nhr-49, rad-54.L2, saeg-2, eef-1A.1, die-1

Identifier: WBbt:0005892
Parent terms: is a embryonic cell
